# early endosome to Golgi transport

Organism: Bos taurus
Source: Gene Ontology annotations
Aspect: biological process
Evidence codes: IBA biological aspect of ancestor; IEA electronic annotation; ISS sequence or structural similarity

The directed movement of substances from early endosomes to the Golgi.

Genes annotated directly (1):
- SNX8 (sorting nexin 8): involved in, ISS; IBA

Genes annotated directly: involved in, IBA (4):
TRAPPC10, TRAPPC2, TRAPPC2L, TRAPPC9

Genes annotated directly: involved in, IEA (7):
RAB4B STX5 RUFY1 SNX1 BLTP3B RAB6A ARL8B

Identifier: GO:0034498
Synonyms: PGE to Golgi transport; post-Golgi endosome to Golgi transport
Parent terms: is a retrograde transport, endosome to Golgi; is a Golgi vesicle transport
